# small zygomatic bone

Organism: Mus musculus
Source: Mouse Genome Informatics, Mammalian Phenotype annotations of single-gene genotypes

reduced size of the quadrilateral bone that forms the prominence of the cheek

Genes whose perturbation gives this phenotype (4):
- Ednra (endothelin receptor type A): Ednra<tm1Ywa>/Ednra<tm1Ywa> PMID:9449664; Ednra<tm1Ywa>/Ednra<tm1Ywa> PMID:15306564
- Gata3 (GATA binding protein 3): Gata3<tm1Gsv>/Gata3<tm1Gsv> PMID:34383890
- Tfap2a (transcription factor AP-2, alpha): Tfap2a<tm1Jae>/Tfap2a<+> PMID:11967920
- Tmem107 (transmembrane protein 107): Tmem107<tm1Lex>/Tmem107<tm1Lex> PMID:28954202

Further genes annotated to more specific terms (4):
- Alx1 (ALX homeobox 1)
- Gja1 (gap junction protein, alpha 1)
- Hras (Hras proto-oncogene, GTPase)
- Six1 (sine oculis-related homeobox 1)

Identifier: MP:0004468
Parent terms: is a abnormal zygomatic bone morphology
Child terms with annotated genes: short zygomatic bone (4)
